Organism: Homo sapiens
Source: DISEASES (Jensen lab), knowledge channel; confidence from 1 to 5

Genes annotated directly (4):
- ODAM (odontogenic, ameloblast associated): confidence 4, AmyCo
- TTR (transthyretin): confidence 3, AmyCo
- SAA2 (serum amyloid A2): confidence 3, AmyCo | confidence 4, AmyCo
- SAA1 (serum amyloid A1): confidence 3, AmyCo | confidence 4, AmyCo

Genes annotated directly: confidence 4, UniProtKB-KW (31):
- EFNB1 (ephrin B1)
- ERF (ETS2 repressor factor)
- TGFBR1 (transforming growth factor beta receptor 1)
- CYP26B1 (cytochrome P450 family 26 subfamily B member 1)
- MITF (melanocyte inducing transcription factor)
- CD96 (CD96 molecule)
- POR (cytochrome p450 oxidoreductase)
- PRPS1 (phosphoribosyl pyrophosphate synthetase 1)
- PHLDB1 (pleckstrin homology like domain family B member 1)
- TCF12 (transcription factor 12)
- ASXL1 (ASXL transcriptional regulator 1)
- SLC4A2 (solute carrier family 4 member 2)
- SPG7 (SPG7 matrix AAA peptidase subunit, paraplegin)
- SMAD6 (SMAD family member 6)
- FREM1 (FRAS1 related extracellular matrix 1)
- HPRT1 (hypoxanthine phosphoribosyltransferase 1)
- ZIC1 (Zic family zinc finger 1)
- P4HB (prolyl 4-hydroxylase subunit beta)
- SKI (SKI proto-oncogene)
- TGFBR2 (transforming growth factor beta receptor 2)
- CCDC134 (coiled-coil domain containing 134)
- SEC24D (SEC24 homolog D, COPII component)
- KDELR2 (KDEL endoplasmic reticulum protein retention receptor 2)
- SNX10 (sorting nexin 10)
- PPP3CA (protein phosphatase 3 catalytic subunit alpha)
- MESD (mesoderm development LRP chaperone)
- IL11RA (interleukin 11 receptor subunit alpha)
- MSX2 (msh homeobox 2)
- ALX4 (ALX homeobox 4)
- PLOD2 (procollagen-lysine,2-oxoglutarate 5-dioxygenase 2)
- IKBKG (inhibitor of nuclear factor kappa B kinase regulatory subunit gamma)

Genes annotated directly: confidence 5, MedlinePlus | confidence 4, UniProtKB-KW (35):
ANO5 BMP1 CA2 CLCN7 COL1A1 COL1A2 CREB3L1 CRTAP EXT1 EXT2 FGFR1 FGFR2 FGFR3 FKBP10 IFITM5 LRP5 MBTPS2 MEGF8 OSTM1 P3H1 PLEKHM1 PPIB RAB23 RECQL4 SERPINF1
SERPINH1 SP7 SPARC TCIRG1 TENT5A TMEM38B TNFRSF11A TNFSF11 TWIST1 WNT1

Genes annotated directly: confidence 5, MedlinePlus (133):
- ERAP2 (endoplasmic reticulum aminopeptidase 2)
- MYH3 (myosin heavy chain 3)
- NOTCH2 (notch receptor 2)
- FBN1 (fibrillin 1)
- TAB2 (TGF-beta activated kinase 1 (MAP3K7) binding protein 2)
- TRAPPC2 (trafficking protein particle complex subunit 2)
- THBS2 (thrombospondin 2)
- ASPN (asporin)
- CHST3 (carbohydrate sulfotransferase 3)
- WDR19 (WD repeat domain 19)
- HLA-DPB1 (major histocompatibility complex, class II, DP beta 1)
- MEOX1 (mesenchyme homeobox 1)
- GJA1 (gap junction protein alpha 1)
- TYK2 (tyrosine kinase 2)
- SF3B4 (splicing factor 3b subunit 4)
- SHOX (SHOX homeobox)
- FLNB (filamin B)
- ANKRD11 (ankyrin repeat domain 11)
- ITGB3 (integrin subunit beta 3)
- IL2RA (interleukin 2 receptor subunit alpha)
- TBX6 (T-box transcription factor 6)
- CYP27B1 (cytochrome P450 family 27 subfamily B member 1)
- MCF2L (MCF.2 cell line derived transforming sequence like)
- RMRP (RNA component of mitochondrial RNA processing endoribonuclease)
- COMP (cartilage oligomeric matrix protein)
- EVC (EvC ciliary complex subunit 1)
- PCNT (pericentrin)
- IL13 (interleukin 13)
- COL9A3 (collagen type IX alpha 3 chain)
- IGF1R (insulin like growth factor 1 receptor)
- MESP2 (mesoderm posterior bHLH transcription factor 2)
- GDF3 (growth differentiation factor 3)
- CD247 (CD247 molecule)
- RUNX1 (RUNX family transcription factor 1)
- ZMPSTE24 (zinc metallopeptidase STE24)
- TGFB1 (transforming growth factor beta 1)
- HLA-B (major histocompatibility complex, class I, B)
- SLC11A1 (solute carrier family 11 member 1)
- ASTN2 (astrotactin 2)
- MATN3 (matrilin 3)
- SOST (sclerostin)
- ANKH (ANKH inorganic pyrophosphate transport regulator)
- HLA-DQB1 (major histocompatibility complex, class II, DQ beta 1)
- FLNA (filamin A)
- NOG (noggin)
- MMP2 (matrix metallopeptidase 2)
- MAP2K1 (mitogen-activated protein kinase kinase 1)
- HLA-C (major histocompatibility complex, class I, C)
- COL9A1 (collagen type IX alpha 1 chain)
- DLL3 (delta like canonical Notch ligand 3)
- SLC2A9 (solute carrier family 2 member 9)
- PFN1 (profilin 1)
- TRIP11 (thyroid hormone receptor interactor 11)
- ACAN (aggrecan)
- TRAF1 (TNF receptor associated factor 1)
- CYP2R1 (cytochrome P450 family 2 subfamily R member 1)
- TRPV4 (transient receptor potential cation channel subfamily V member 4)
- DYNC2I1 (dynein 2 intermediate chain 1)
- ZNF687 (zinc finger protein 687)
- CTLA4 (cytotoxic T-lymphocyte associated protein 4)
- COG4 (component of oligomeric golgi complex 4)
- DOT1L (DOT1 like histone lysine methyltransferase)
- CEP120 (centrosomal protein 120)
- IFT140 (intraflagellar transport 140)
- CCN6 (cellular communication network factor 6)
- LACC1 (laccase domain multifunctional purine nucleosidase 1)
- IL2RB (interleukin 2 receptor subunit beta)
- RUNX2 (RUNX family transcription factor 2)
- GDF6 (growth differentiation factor 6)
- CARD9 (caspase recruitment domain family member 9)
- IL27 (interleukin 27)
- LMNA (lamin A/C)
- MYO18B (myosin XVIIIB)
- ABCG2 (ATP binding cassette subfamily G member 2 (JR blood group))
- SFRP4 (secreted frizzled related protein 4)
- IL23R (interleukin 23 receptor)
- PTGER4 (prostaglandin E receptor 4)
- HLA-DRB1 (major histocompatibility complex, class II, DR beta 1)
- PTPN22 (protein tyrosine phosphatase non-receptor type 22)
- WDR35 (WD repeat domain 35)
- IL17A (interleukin 17A)
- ERAP1 (endoplasmic reticulum aminopeptidase 1)
- SQSTM1 (sequestosome 1)
- IL1R1 (interleukin 1 receptor type 1)
- EVC2 (EvC ciliary complex subunit 2)
- IFT172 (intraflagellar transport 172)
- COL9A2 (collagen type IX alpha 2 chain)
- CILP (cartilage intermediate layer protein)
- GDF5 (growth differentiation factor 5)
- CSPP1 (centrosome and spindle pole associated protein 1)
- IL1R2 (interleukin 1 receptor type 2)
- DYNC2I2 (dynein 2 intermediate chain 2)
- HLA-DQA1 (major histocompatibility complex, class II, DQ alpha 1)
- STAT4 (signal transducer and activator of transcription 4)
- COL11A2 (collagen type XI alpha 2 chain)
- ZFP36L1 (ZFP36 like 1 zinc finger CCCH-type)
- PTPN2 (protein tyrosine phosphatase non-receptor type 2)
- MAP3K7 (mitogen-activated protein kinase kinase kinase 7)
- IL1A (interleukin 1 alpha)
- HLA-G (major histocompatibility complex, class I, G)
- TRAF3IP2 (TRAF3 interacting protein 2)
- RIPPLY2 (ripply transcriptional repressor 2)
- GLI3 (GLI family zinc finger 3)
- HLA-A (major histocompatibility complex, class I, A)
- NCOA3 (nuclear receptor coactivator 3)
- MMP9 (matrix metallopeptidase 9)
- SOX9 (SRY-box transcription factor 9)
- HES7 (hes family bHLH transcription factor 7)
- IL12B (interleukin 12B)
- DYNC2H1 (dynein cytoplasmic 2 heavy chain 1)
- CARD14 (caspase recruitment domain family member 14)
- MIF (macrophage migration inhibitory factor)
- IL6R (interleukin 6 receptor)
- UBE2L3 (ubiquitin conjugating enzyme E2 L3)
- FAS (Fas cell surface death receptor)
- LFNG (LFNG O-fucosylpeptide 3-beta-N-acetylglucosaminyltransferase)
- SLC26A2 (solute carrier family 26 member 2)
- IFT80 (intraflagellar transport 80)
- TTC21B (tetratricopeptide repeat domain 21B)
- STAT3 (signal transducer and activator of transcription 3)
- TNFAIP3 (TNF alpha induced protein 3)
- TNFRSF11B (TNF receptor superfamily member 11b)
- IL6 (interleukin 6)
- SMARCAL1 (SNF2 related chromatin remodeling annealing helicase 1)
- POP1 (POP1 ribonuclease P/MRP subunit)
- COL2A1 (collagen type II alpha 1 chain)
- ADAMTSL2 (ADAMTS like 2)
- COL11A1 (collagen type XI alpha 1 chain)
- TNF (tumor necrosis factor)
- ABCC9 (ATP binding cassette subfamily C member 9)
- TBXT (T-box transcription factor T)
- ALDH1A2 (aldehyde dehydrogenase 1 family member A2)
- ANKRD55 (ankyrin repeat domain 55)

Further genes annotated to more specific terms (139):
- AADAC (arylacetamide deacetylase)
- AARS1 (alanyl-tRNA synthetase 1)
- ACTA1 (actin alpha 1, skeletal muscle)
- ADAMTS10 (ADAM metallopeptidase with thrombospondin type 1 motif 10)
- AGPS (alkylglycerone phosphate synthase)
- AKT1 (AKT serine/threonine kinase 1)
- ALK (ALK receptor tyrosine kinase)
- ARSL (arylsulfatase L)
- BARD1 (BRCA1 associated RING domain 1)
- BTK (Bruton tyrosine kinase)
- CACNA1C (calcium voltage-gated channel subunit alpha1 C)
- CCDC8 (coiled-coil domain containing 8 subunit of 3M complex)
- CD40 (CD40 molecule)
- CDKN1C (cyclin dependent kinase inhibitor 1C)
- CHRNA1 (cholinergic receptor nicotinic alpha 1 subunit)
- CHRND (cholinergic receptor nicotinic delta subunit)
- CHRNG (cholinergic receptor nicotinic gamma subunit)
- CREBBP (CREB binding lysine acetyltransferase)
- CUL7 (cullin 7)
- DHODH (dihydroorotate dehydrogenase (quinone))
- DNAJC21 (DnaJ heat shock protein family (Hsp40) member C21)
- DNMT3A (DNA methyltransferase 3 alpha)
- DUOX2 (dual oxidase 2)
- DUOXA2 (dual oxidase maturation factor 2)
- DVL1 (dishevelled segment polarity protein 1)
- DVL3 (dishevelled segment polarity protein 3)
- EBP (EBP cholestenol delta-isomerase)
- EFL1 (elongation factor like GTPase 1)
- EFTUD2 (elongation factor Tu GTP binding domain containing 2)
- EP300 (EP300 lysine acetyltransferase)
- ERBB2 (erb-b2 receptor tyrosine kinase 2)
- ERCC2 (ERCC excision repair 2, TFIIH core complex helicase subunit)
- ERCC3 (ERCC excision repair 3, TFIIH core complex helicase subunit)
- ERCC4 (ERCC excision repair 4, endonuclease catalytic subunit)
- ERCC5 (ERCC excision repair 5, endonuclease)
- ERCC6 (ERCC excision repair 6, chromatin remodeling factor)
- ERCC8 (ERCC excision repair 8, CSA ubiquitin ligase complex subunit)
- EZH2 (enhancer of zeste 2 polycomb repressive complex 2 subunit)
- FBN2 (fibrillin 2)
- FGD1 (FYVE, RhoGEF and PH domain containing 1)
- FGF10 (fibroblast growth factor 10)
- FOXE1 (forkhead box E1)
- FRAS1 (Fraser extracellular matrix complex subunit 1)
- FREM2 (FRAS1 related extracellular matrix 2)
- FZD2 (frizzled class receptor 2)
- GH1 (growth hormone 1)
- GHR (growth hormone receptor)
- GHRHR (growth hormone releasing hormone receptor)
- GLIS3 (GLIS family zinc finger 3)
- GNAS (GNAS complex locus)
- GNPAT (glyceronephosphate O-acyltransferase)
- GNPTAB (N-acetylglucosamine-1-phosphate transferase subunits alpha and beta)
- GNPTG (N-acetylglucosamine-1-phosphate transferase subunit gamma)
- GPC3 (glypican 3)
- GPC4 (glypican 4)
- GRIP1 (glutamate receptor interacting protein 1)
- H19 (H19 imprinted maternally expressed transcript)
- HMGA2 (high mobility group AT-hook 2)
- HNRNPA1 (heterogeneous nuclear ribonucleoprotein A1)
- HNRNPA2B1 (heterogeneous nuclear ribonucleoprotein A2/B1)
- HSPG2 (heparan sulfate proteoglycan 2)
- IDH1 (isocitrate dehydrogenase (NADP(+)) 1)
- IDH2 (isocitrate dehydrogenase (NADP(+)) 2)
- IFT122 (intraflagellar transport 122)
- IFT43 (intraflagellar transport 43)
- IGF2 (insulin like growth factor 2)
- IGSF1 (immunoglobulin superfamily member 1)
- IRF6 (interferon regulatory factor 6)
- IRS4 (insulin receptor substrate 4)
- IYD (iodotyrosine deiodinase)
- KAT6B (lysine acetyltransferase 6B)
- KIF1B (kinesin family member 1B)
- KMT2D (lysine methyltransferase 2D)
- LBR (lamin B receptor)
- LEMD3 (LEM domain containing 3)
- LMO1 (LIM domain only 1)
- LMX1B (LIM homeobox transcription factor 1 beta)
- MCOLN1 (mucolipin TRP cation channel 1)
- MMP14 (matrix metallopeptidase 14)
- MYBPC1 (myosin binding protein C1)
- MYCN (MYCN proto-oncogene, bHLH transcription factor)
- MYO5B (myosin VB)
- NEU1 (neuraminidase 1)
- NKX2-1 (NK2 homeobox 1)
- NKX2-5 (NK2 homeobox 5)
- NOD2 (nucleotide binding oligomerization domain containing 2)
- NXN (nucleoredoxin)
- OBSL1 (obscurin like cytoskeletal adaptor 1)
- OFD1 (OFD1 centriole and centriolar satellite protein)
- PAX8 (paired box 8)
- PEX5 (peroxisomal biogenesis factor 5)
- PEX7 (peroxisomal biogenesis factor 7)
- PHF21A (PHD finger protein 21A)
- PHOX2B (paired like homeobox 2B)
- PIGA (phosphatidylinositol glycan anchor biosynthesis class A)
- PLAG1 (PLAG1 zinc finger)
- PMP22 (peripheral myelin protein 22)
- POLR1C (RNA polymerase I and III subunit C)
- POLR1D (RNA polymerase I and III subunit D)
- PORCN (porcupine O-acyltransferase)
- PTCH1 (patched 1)
- RAC3 (Rac family small GTPase 3)
- RAD21 (RAD21 cohesin complex component)
- RAPSN (receptor associated protein of the synapse)
- RB1 (RB transcriptional corepressor 1)
- ROR2 (ROR family WNT receptor 2)
- SBDS (SBDS ribosome maturation factor)
- SCGB3A2 (secretoglobin family 3A member 2)
- SH3BP2 (SH3 domain binding protein 2)
- SLC26A4 (solute carrier family 26 member 4)
- SLC29A3 (solute carrier family 29 member 3)
- SLC2A10 (solute carrier family 2 member 10)
- SLC5A5 (solute carrier family 5 member 5)
- SMAD3 (SMAD family member 3)
- SRP54 (signal recognition particle 54)
- STX3 (syntaxin 3)
- SUFU (SUFU negative regulator of hedgehog signaling)
- TBL1X (transducin beta like 1 X-linked)
- TBXAS1 (thromboxane A synthase 1)
- TCOF1 (treacle ribosome biogenesis factor 1)
- TG (thyroglobulin)
- TGFB2 (transforming growth factor beta 2)
- TGFB3 (transforming growth factor beta 3)
- THRA (thyroid hormone receptor alpha)
- TNNI2 (troponin I2, fast skeletal type)
- TNNT3 (troponin T3, fast skeletal type)
- TPM2 (tropomyosin 2)
- TPM3 (tropomyosin 3)
- TPO (thyroid peroxidase)
- TREM2 (triggering receptor expressed on myeloid cells 2)
- TRHR (thyrotropin releasing hormone receptor)
- TRPS1 (transcriptional repressor GATA binding 1)
- TSHB (thyroid stimulating hormone subunit beta)
- TSHR (thyroid stimulating hormone receptor)
- TYROBP (transmembrane immune signaling adaptor TYROBP)
- UBA1 (ubiquitin like modifier activating enzyme 1)
- VCP (valosin containing protein)
- VHL (von Hippel-Lindau tumor suppressor)
- WNT5A (Wnt family member 5A)

Term: bone disease
A connective tissue disease that affects the structure or development of bone or causes an impairment of normal bone function.
Identifier: DOID:0080001
Synonyms: bone diseases; DISORDER OF BONE; skeletal disease; skeletal disorder
Parent terms: is a musculoskeletal system disease; is a connective tissue disease
Child terms with annotated genes: bone benign neoplasm (2); spinal disease (45); bone remodeling disease (37); bone development disease (221); ischemic bone disease (2); bone structure disease (16); bone resorption disease (4); bone inflammation disease (81); arthropathy (80); Bone Malalignment (3); Metabolic Bone Diseases (11); Joint Dislocations (1); Bone Neoplasms (10); Infectious Bone Diseases (17); Endocrine Bone Diseases (30); Bone Cysts (2); orbital disease (9)
